Organism: Xenopus tropicalis
Source: Alliance of Genome Resources disease annotations
Evidence codes: IEA electronic annotation

Associated genes (1):
- adk: implicated via orthology, IEA based on ADK (Hsa)

Disease: hypermethioninemia due to adenosine kinase deficiency
A hypermethioninemia characterized by autosomal recessive inheritance of developmental delay, early-onset seizures, mild dysmorphic features, and characteristic biochemical anomalies, including persistent hypermethioninemia that has material basis in homozygous mutation in the ADK gene on chromosome 10q22.
Identifier: DOID:0111038
Synonyms: ADENOSINE KINASE DEFICIENCY; ADK hypermethioninemia; ADK-related condition; autosomal recessive mental retardation 8; hypermethioninemia encephalopathy due to adenosine kinase deficiency; hypermethioninemia encephalopathy due to ADK deficiency
Parent terms: is a hypermethioninemia; is a intellectual disability; is a visual epilepsy; is a Developmental Disabilities
